# Gram-negative-bacterium-type cell wall

Organism: Pseudomonas aeruginosa PAO1
Source: Gene Ontology annotations
Aspect: cellular component
Evidence codes: IBA biological aspect of ancestor; IDA direct assay; IEA electronic annotation; IMP mutant phenotype

The peptidoglycan layer of the Gram-negative cell envelope. In Gram-negative cells the peptidoglycan is relatively thin (1-2nm) and is linked to the outer membrane by lipoproteins. In Gram-negative cells the peptidoglycan is too thin to retain the primary stain in the Gram staining procedure and therefore cells appear red after Gram stain.

Genes annotated directly (13):
- kdsA (2-dehydro-3-deoxyphosphooctonate aldolase): located in, IDA PMID:10220877
- PA0683 (type II secretion system protein): located in, IEA
- wzy (B-band O-antigen polymerase): located in, IDA PMID:20824106
- ampDh3 (protein AmpDh3): is active in, IBA | located in, IDA PMID:23510438
- xcpY (type II secretion system protein L): located in, IEA
- ampG (AmpG protein): located in, IMP PMID:20713660
- wzx (O-antigen translocase): located in, IDA PMID:9922263
- nqrE (Na(+)-translocating NADH-quinone reductase subunit E): located in, IEA
- ampDh2 (protein AmpDh2): is active in, IBA | located in, IDA PMID:23510438
- alg44 (alginate biosynthesis protein Alg44): located in, IDA PMID:16797016
- PA4218 (transporter): located in, IDA PMID:21192796
- PA0938 (hypothetical protein): located in, IDA PMID:24309320
- ampD (N-acetyl-anhydromuranmyl-L-alanine amidase): is active in, IBA | located in, IMP PMID:9835532

Identifier: GO:0009276
Synonyms: 1-2nm peptidoglycan-based cell wall; cell wall inner membrane
Parent terms: is a peptidoglycan-based cell wall; part of cell envelope
